positive regulation of glial cell-derived neurotrophic factor production (GO:1900168)
Mus musculus, miEAA, GO Annotations indirect mature

microRNAs (1):
mmu-miR-324-3p
